Organism: Sus scrofa
Source: Gene Ontology annotations
Aspect: biological process
Evidence codes: IEA electronic annotation

Genes annotated directly (1):
- PRKCA (protein kinase C alpha): involved in, IEA

GO term: positive regulation of angiotensin-activated signaling pathway
Any process that activates or increases the frequency, rate or extent of the angiotensin-activated signaling pathway.
Identifier: GO:0110063
Parent terms: is a positive regulation of G protein-coupled receptor signaling pathway; is a regulation of angiotensin-activated signaling pathway
Regulates: positively regulates angiotensin-activated signaling pathway
